GO term: DNA-binding transcription factor activity, RNA polymerase II-specific
Species: Saccharomyces cerevisiae S288C
Database: Gene Ontology annotations
Description: A DNA-binding transcription factor activity that modulates the transcription of specific gene sets transcribed by RNA polymerase II.
Identifier: GO:0000981
Synonyms: RNA polymerase II transcription factor activity, sequence-specific DNA binding; RNA polymerase II transcription factor activity, sequence-specific transcription regulatory region DNA binding; sequence-specific DNA binding RNA polymerase II transcription factor activity
Parent terms: is a DNA-binding transcription factor activity
Child terms with annotated genes: DNA-binding transcription repressor activity, RNA polymerase II-specific (23); DNA-binding transcription activator activity, RNA polymerase II-specific (55)
Aspect: molecular function
Evidence codes: IBA biological aspect of ancestor; IDA direct assay; IEA electronic annotation; IGI genetic interaction; IMP mutant phenotype; IPI physical interaction; ISA sequence alignment; ISS sequence or structural similarity; NAS non-traceable author statement

Genes annotated directly (45):
- ACE2 (DNA-binding transcription factor ACE2): enables, IMP PMID:8657150; IBA; IEA
- ADR1 (DNA-binding transcription factor ADR1): enables, IDA PMID:10536147; IEA; IBA
- AFT1 (DNA-binding transcription factor AFT1): enables, IDA PMID:27402848; IDA PMID:8670839; IEA
- AFT2 (Aft2p): enables, IDA PMID:27402848; IEA
- ARO80 (Aro80p): enables, IDA PMID:23651256; IEA; IBA; ISS PMID:10207060
- ASG1 (Asg1p): enables, IMP (part of fatty acid homeostasis) PMID:26875874; IEA
- BAS1 (Bas1p): enables, IDA PMID:1495962; IMP PMID:1495962; IBA
- CUP2 (Cup2p): enables, IDA PMID:3052856; IMP PMID:3052856; IBA; IEA
- DAL80 (Dal80p): enables, IDA PMID:8045902; IBA
- GAL4 (galactose-responsive transcription factor GAL4): enables, IGI with TRA1 PMID:14871930; IMP PMID:14871930; IPI with TRA1 (has input TRA1) PMID:14871930; IEA; 1 more
- GAT2 (Gat2p): enables, ISA PMID:10392447
- GZF3 (Gzf3p): enables, IDA PMID:19380492; IMP PMID:19380492; IBA
- HAA1 (Haa1p): enables, IDA PMID:21586585; IBA; IEA
- HAC1 (transcription factor HAC1): enables, IDA PMID:15141165; IMP PMID:15141165; IDA PMID:9077435; IMP PMID:9077435; 1 more
- HOT1 (Hot1p): enables, IDA PMID:11336700; IBA
- MAC1 (Mac1p): enables, IBA; IEA
- MCM1 (transcription factor MCM1): enables, IDA PMID:11562353; IPI with SNF5 (has input SNF5) PMID:19233144; IPI with SNF6 (has input SNF6) PMID:19233144; IEA; 1 more
- MET31 (Met31p): enables, IDA PMID:9799240; IGI with MET32 PMID:9799240; IGI with MET4 PMID:9799240; IPI with MET4 (has input MET4) PMID:9799240
- MET32 (Met32p): enables, IDA PMID:9799240; IGI with MET4 PMID:9799240; IGI with MET31 PMID:9799240; IPI with MET4 (has input MET4) PMID:9799240
- MOT3 (Mot3p): enables, IDA PMID:23435728; IDA (has input GRE1) PMID:23435728; IDA (has input AQY1) PMID:23435728; IBA
- MSN2 (stress-responsive transcriptional activator MSN2): enables, IDA PMID:23435728; IDA (has input PHM8) PMID:23435728; IDA (has input SPS100) PMID:23435728; IDA (has input RTN2) PMID:23435728; 3 more
- MSN4 (stress-responsive transcriptional activator MSN4): enables, IDA (has input PHM8) PMID:23435728; IDA (has input YHR022C) PMID:23435728; IDA (has input PDR15) PMID:23435728; IDA (has input AQY1) PMID:23435728; 6 more
- OAF3 (Oaf3p): enables, IEA; IBA; ISA PMID:17551510
- PDR8 (Pdr8p): enables, IEA; ISA PMID:11909958
- PPR1 (Ppr1p): enables, IDA PMID:9858611; IEA; IBA
- RAP1 (DNA-binding transcription factor RAP1): enables, IDA PMID:1904543
- RGM1 (Rgm1p): enables, IEA; ISS PMID:1923755
- RLM1 (Rlm1p): enables, IDA PMID:9121433; IBA
- RME1 (Rme1p): enables, IMP PMID:8339935
- RTG1 (Rtg1p): enables, IDA PMID:7493987; IMP PMID:7493987; IDA PMID:8422683; IMP PMID:8422683
- RTG3 (Rtg3p): enables, IDA (has input CIT2) PMID:9032238; IMP (has input CIT2) PMID:9032238; IBA
- SFL1 (Sfl1p): enables, IPI with CYC8 (has input CYC8) PMID:11399075; IPI with SSN2 (has input SSN2) PMID:9755175; IPI with SSN8 (has input SSN8) PMID:9755175; IPI with SIN4 (has input SIN4) PMID:9755175
- SFP1 (zinc-coordinating transcription factor SFP1): enables, IDA (part of positive regulation of ribosomal protein gene transcription by RNA polymerase II) PMID:15353587; IMP (part of positive regulation of ribosomal protein gene transcription by RNA polymerase II) PMID:15353587
- SKO1 (Sko1p): enables, IMP PMID:12086627; IBA
- SWI5 (DNA-binding transcription factor SWI5): enables, IMP PMID:10319811; IMP PMID:11562354; IBA; IEA
- TBF1 (Tbf1p): enables, IDA PMID:20513435
- VHR1 (Vhr1p): enables, IDA PMID:21278159; IMP PMID:21278159
- WTM2 (transcriptional modulator): enables, IDA PMID:16980392; IMP PMID:16980392
- XBP1 (Xbp1p): enables, IDA (has input CYS3) PMID:10611226; IDA (has input CLN3) PMID:10611226; IEA
- YAP5 (Yap5p): enables, IDA PMID:18287073
- YAP6 (Yap6p): enables, IDA PMID:18287073
- YLL054C (uncharacterized protein): enables, IEA; IBA; ISA PMID:11113969
- YRM1 (Yrm1p): enables, IDA PMID:14512416; IEA
- YRR1 (Yrr1p): enables, IDA PMID:10052137; IMP PMID:10052137; IDA PMID:11134057; IEA
- ZAP1 (Zap1p): enables, IDA (part of cellular response to zinc ion starvation; has input PAH1) PMID:22128164; IBA

Genes annotated directly: enables, IEA; IBA (23):
- ARG80 (Arg80p)
- CAT8 (DNA-binding transcription factor CAT8)
- ECM22 (Ecm22p)
- HAL9 (Hal9p)
- LEU3 (leucine-responsive transcriptional regulator LEU3)
- OAF1 (oleate-activated transcription factor OAF1)
- PDR1 (drug-responsive transcription factor PDR1)
- PIP2 (oleate-activated transcription factor PIP2)
- PUL4 (Pul4p)
- RDS1 (Rds1p)
- RSC3 (Rsc3p)
- RSC30 (Rsc30p)
- RSF2 (Rsf2p)
- SDD4 (Sdd4p)
- SEF1 (Sef1p)
- SIP4 (Sip4p)
- STB5 (Stb5p)
- TBS1 (Tbs1p)
- TDA9 (Tda9p)
- TOG1 (Tog1p)
- WAR1 (War1p)
- YGR067C (uncharacterized protein)
- YLR278C (uncharacterized protein)

Genes annotated directly: enables, IEA (35):
HMRA1, UPC2, USV1, YHP1, DAL81, SUT2, YKL222C, EDS1, SUT1, ERT1, UME6, CHA4, PHO2, GSM1, RDS2, STB4, YJL206C, UGA3, MAL63, MAL13, URC2, YOX1, RDR1, ZNF1, ARG81,
MAL33, HAP1, PDR3, RGT1, PUT3, TEA1, LYS14, YPR196W, THI2, CEP3

Genes annotated directly: enables, IBA (26):
- ACA1 (Aca1p)
- COM2 (Com2p)
- CRZ1 (DNA-binding transcription factor CRZ1)
- CST6 (Cst6p)
- EUC1 (Euc1p)
- FAP1 (Fap1p)
- FKH1 (forkhead family transcription factor FKH1)
- FKH2 (forkhead family transcription factor FKH2)
- GAT1 (Gat1p)
- GCN4 (amino acid starvation-responsive transcription factor GCN4)
- GCR1 (transcription regulator GCR1)
- GLN3 (nitrogen-responsive transcriptional regulator GLN3)
- HAP2 (transcription activator HAP2)
- HAP3 (Hap3p)
- HAP5 (Hap5p)
- HCM1 (Hcm1p)
- MSN1 (Msn1p)
- NRG1 (transcriptional regulator NRG1)
- NRG2 (Nrg2p)
- PZF1 (Pzf1p)
- RFX1 (Rfx1p)
- SMP1 (Smp1p)
- STP1 (Stp1p)
- STP2 (Stp2p)
- TEC1 (Tec1p)
- TOD6 (Tod6p)

Complexes and other annotated entities (5):
- ARGR-MCM1 transcription regulation complex: enables, NAS PMID:10632874
- CBF1-MET4-MET28 sulfur metabolism transcription factor complex: enables, IDA PMID:9171357
- General transcription factor complex TFIIE: enables, IDA PMID:22751016
- MET4-MET28-MET31 sulfur metabolism transcription factor complex: enables, NAS PMID:22438580
- MET4-MET28-MET32 sulfur metabolism transcription factor complex: enables, NAS PMID:22438580

Further genes annotated to more specific terms (35):
HMRA2, STB3, YAR1, MET4, GIS1, RPN4, SUM1, CBF1, YAP3, AZF1, RPH1, SWI6, CAD1, YAP1, MATALPHA2, FLO8, MET28, FPR1, MBP1, ARR1, ROX1, MIG3, MIG1, INO4, TOS8,
ABF1, SWI4, INO2, HMLALPHA2, RIM101, MIG2, ASH1, CUP9, FZF1, REB1
